Gene set: PMC7951058 F4
Species: Homo sapiens
Database: Enrichr library PFOCR Pathways 2023
Study: PMC7951058
Set type: genes read from a pathway figure of a published paper
Resource: https://pfocr.wikipathways.org/

Genes (20):
ARPP19, CARHSP1, CPPED1, CSTB, EPRS1, FARSA, GORAB, GSPT1, NIBAN1, NVL, PELP1, SCFD1, SCRN1, SLC44A2, SRP54, SRP54A, SRP54B, TIMM44, TOMM7, USP30
